Organism: Homo sapiens
Source: Harmonizome dataset DGIdb Drug Targets 2026
Set type: drug
Association: protein-drug associations by data aggregation and curation
Measurement: association by data aggregation

Genes (11):
- HDAC3 (histone deacetylase 3)
- HDAC4 (histone deacetylase 4)
- HDAC8 (histone deacetylase 8)
- HDAC2 (histone deacetylase 2)
- HDAC11 (histone deacetylase 11)
- HDAC7 (histone deacetylase 7)
- HDAC10 (histone deacetylase 10)
- HDAC5 (histone deacetylase 5)
- HDAC1 (histone deacetylase 1)
- HDAC9 (histone deacetylase 9)
- HDAC6 (histone deacetylase 6)

Gene list: APICIDIN
Link: https://dgidb.org/results?searchType=drug&searchTerms=APICIDIN
